Organism: Homo sapiens
Source: Harmonizome dataset Pathway Commons Protein-Protein Interactions
Set type: interacting protein
Association: protein-protein associations from low-throughput or high-throughput protein-protein interaction data
Measurement: association by data aggregation

Genes (2451):
AAK1, AAMP, AARS1, AARS2, AASS, ABAT, ABCB7, ABCD1, ABCF1, ABCF2, ABHD10, ABHD12, ACAA1, ACACA, ACAD11, ACAD9, ACADM, ACADS, ACADVL, ACAT1, ACBD5, ACLY, ACO2, ACOT13, ACOT8,
ACOT9, ACOX1, ACP1, ACSL1, ACSL3, ACSL4, ACSL5, ACSM3, ACTA1, ACTA2, ACTB, ACTBL2, ACTC1, ACTG1, ACTG2, ACTN1, ACTN2, ACTN3, ACTN4, ACTR2, ACTR3, ADAMTSL4, ADAP1, ADD1, ADD3,
ADGRF5, ADK, ADRM1, ADSL, AFDN, AFG3L2, AGBL1, AGFG1, AGK, AGL, AGO1, AGO2, AGO3, AGPAT5, AGPS, AHCTF1, AHCY, AHNAK, AHSA1, AHSG, AIFM1, AIMP1, AIMP2, AIP, AK2,
AKAP1, AKAP8, AKAP8L, AKR1C1, AKR7A2, AKT1, ALAD, ALB, ALDH18A1, ALDH1B1, ALDH1L2, ALDH2, ALDH3A2, ALDH7A1, ALDH9A1, ALDOA, ALDOC, ALG1, ALPI, ALYREF, AMBRA1, AMPD1, ANAPC1, ANGPT2, ANK2,
ANKAR, ANKFY1, ANKHD1, ANKRD17, ANKRD28, ANKRD44, ANKRD52, ANP32A, ANP32B, ANXA1, ANXA2, ANXA3, ANXA4, ANXA5, ANXA7, AP1B1, AP1G1, AP2A1, AP2A2, AP2B1, AP2M1, AP3B1, AP3D1, AP3S1, APEH,
APEX1, APMAP, APOBEC3B, APOBEC3C, APOE, APRT, ARCN1, ARF1, ARF3, ARF4, ARF5, ARF6, ARFGEF1, ARFGEF2, ARG1, ARHGAP1, ARHGAP4, ARHGAP8, ARHGEF1, ARHGEF2, ARHGEF7, ARK2N, ARL1, ARL2, ARL8A,
ARL8B, ARNT, ARPC3, ARPC4, ARRB1, ASCC2, ASCC3, ASF1A, ASF1B, ASNS, ASPH, ATAD1, ATAD3A, ATAD3B, ATAD3C, ATF2, ATG13, ATG16L1, ATG2A, ATG3, ATG4A, ATG4B, ATG5, ATG7, ATIC,
ATL3, ATP1A1, ATP1A2, ATP1A3, ATP1A4, ATP1B3, ATP2A1, ATP2A2, ATP2A3, ATP2B1, ATP2B2, ATP2B3, ATP2B4, ATP4A, ATP5F1A, ATP5F1B, ATP5F1C, ATP5F1D, ATP5ME, ATP5MF, ATP5MG, ATP5MK, ATP5PB, ATP5PD, ATP5PF,
ATP5PO, ATP6V1A, ATP6V1B2, ATP6V1G2, ATP6V1H, ATR, ATXN10, ATXN2L, AUP1, AURKB, AUTS2, AZGP1, B3GAT3, B3GNT1, BABAM2, BAG2, BAG4, BAG6, BASP1, BAX, BCAP31, BCAR3, BCAS2, BCKDHA, BCL2L2-PABPN1,
BCLAF1, BCR, BEND5, BLOC1S5, BLVRB, BMP2K, BMS1, BOLA2, BPNT1, BRD2, BRIX1, BROX, BSG, BTK, BTRC, BUB3, BUD23, BYSL, BZW1, BZW2, C18orf32, C1QBP, C3, C8orf33, CA9,
CAB39, CACYBP, CAD, CALB1, CALCOCO2, CALM1, CALML5, CALR, CALU, CAMK2D, CAND1, CANX, CAP1, CAPN1, CAPN2, CAPNS1, CAPRIN1, CAPZA1, CAPZB, CARD9, CARM1, CARS1, CAT, CAVIN1, CAVIN3,
CBL, CBR1, CBR3, CBS, CBX3, CC2D1A, CCAR1, CCDC124, CCDC47, CCDC59, CCDC85C, CCDC86, CCDC9, CCNC, CCNL1, CCNL2, CCT2, CCT3, CCT4, CCT5, CCT6A, CCT7, CCT8, CD2AP, CD44,
CD74, CD9, CDC37, CDC42, CDC42EP1, CDC45, CDC5L, CDC73, CDH1, CDIPT, CDK1, CDK11A, CDK11B, CDK19, CDK2, CDK2AP1, CDK4, CDK5, CDSN, CEBPZ, CELF2, CEP290, CEP57, CEP78, CEPT1,
CERS1, CERS2, CETN1, CETN2, CETN3, CFL1, CHCHD1, CHCHD2, CHCHD3, CHCHD6, CHD4, CHEK1, CHI3L1, CHLSN, CHMP2A, CHMP4B, CHP1, CHTOP, CIP2A, CIRBP, CIZ1, CKAP4, CKAP5, CKB, CKM,
CKMT1A, CLASP1, CLCC1, CLGN, CLIC1, CLIC2, CLIC5, CLINT1, CLN6, CLNS1A, CLPB, CLPP, CLPTM1, CLPX, CLTA, CLTB, CLTC, CLTCL1, CMAS, CNBP, CNDP2, CNN2, CNN3, CNOT1, CNOT10,
CNOT11, CNOT3, CNOT9, CNP, CNTNAP1, CNTNAP2, COA6, COASY, COIL, COLGALT1, COMT, COPA, COPB1, COPB2, COPE, COPG1, COPG2, COQ8A, CORO1B, CORO1C, CORO7, COX11, COX17, COX4I1, COX5A,
COX6C, COXFA4, CPAP, CPLX1, CPNE1, CPSF1, CPSF2, CPSF6, CPSF7, CPT1A, CPT2, CRISPLD2, CRKL, CRNN, CS, CSDE1, CSE1L, CSNK1A1, CSNK2A1, CSNK2A2, CSNK2B, CSTA, CSTB, CSTF1, CSTF3,
CTCF, CTNNA1, CTNNB1, CTNND1, CTPS1, CTPS2, CTSA, CTSD, CTSH, CTTN, CUL1, CUL3, CUL4A, CUL4B, CUL9, CWF19L1, CYB5B, CYB5R1, CYB5R3, CYC1, CYCS, CYFIP1, CYFIP2, CYP2C8, CYP4Z2P,
CYP51A1, CYRIA, CYRIB, CYTH1, CYTH2, CYTH3, DAB2, DAD1, DAGLB, DAP3, DARS1, DAZAP1, DBN1, DBR1, DBT, DCAF1, DCAF11, DCAF17, DCAF5, DCAF7, DCD, DCP2, DCPH1, DCTN2, DDA1,
DDAH1, DDB1, DDB2, DDOST, DDRGK1, DDX1, DDX17, DDX18, DDX20, DDX21, DDX23, DDX24, DDX27, DDX28, DDX39B, DDX3X, DDX41, DDX47, DDX5, DDX50, DDX54, DDX55, DDX56, DDX6, DECR1,
DEK, DENND3, DES, DGAT2L7P, DHCR24, DHCR7, DHRS7, DHRS7B, DHX15, DHX16, DHX29, DHX30, DHX33, DHX36, DHX57, DHX8, DHX9, DIAPH1, DICER1, DIMT1, DIP2B, DKC1, DLAT, DLD, DLST,
DNAAF4, DNAJA1, DNAJA2, DNAJA3, DNAJA4, DNAJB1, DNAJB11, DNAJB12, DNAJC10, DNAJC11, DNAJC13, DNAJC7, DNAJC9, DNM1, DNM1L, DNM2, DNM3, DNMT1, DOCK1, DOCK7, DOCK8, DOK1, DOK7, DPF2, DPM1,
DPY30, DPYSL2, DRC4, DRG1, DSC1, DSC2, DSG1, DSG4, DSP, DSTN, DTD1, DTYMK, DUS3L, DUSP23, DUT, DYNC1H1, DYNC1I2, DYNC1LI1, DYNC1LI2, DYNLL1, E2F3, EBNA1BP2, ECH1, ECHS1, ECI1,
ECPAS, EDC3, EDC4, EEF1A1, EEF1A2, EEF1B2, EEF1D, EEF1E1, EEF1G, EEF2, EFCAB14, EFTUD2, EHD1, EHD4, EIF2AK2, EIF2S1, EIF2S2, EIF2S3, EIF3A, EIF3B, EIF3C, EIF3CL, EIF3D, EIF3E, EIF3F,
EIF3G, EIF3H, EIF3I, EIF3J, EIF3K, EIF3L, EIF3M, EIF4A1, EIF4A2, EIF4A3, EIF4B, EIF4E, EIF4EBP3, EIF4G1, EIF4G2, EIF4G3, EIF4H, EIF5, EIF5A, EIF5A2, EIF5B, EIF6, ELAVL1, ELMO2, ELOB,
ELOC, EMD, EMG1, EMILIN3, ENO1, ENO2, ENO3, ENOX2, ENPP1, EPB41, EPB41L1, EPB41L2, EPCAM, EPDR1, EPHX1, EPN1, EPPK1, EPRS1, EPS15, EPS15L1, ERAL1, ERAP1, ERC2, ERGIC3, ERH,
ERLIN1, ERLIN2, ERO1A, ERP29, ERP44, ESD, ESF1, ESYT1, ESYT2, ETF1, ETFA, ETFB, ETHE1, EWSR1, EXOC1, EXOC4, EXOC5, EXOSC1, EXOSC10, EXOSC2, EXOSC3, EXOSC4, EXOSC5, EXOSC6, EXOSC9,
EZR, F7, F8, FAF1, FAF2, FAM120A, FAM151B, FAM162A, FAM186B, FAM91A1, FANCD2, FANCI, FAR1, FAR2, FARS2, FARSB, FASN, FASTKD1, FASTKD2, FASTKD4, FAU, FBL, FBRS, FBRSL1, FBXO2,
FBXW11, FDFT1, FEN1, FERMT2, FERMT3, FGFBP1, FH, FIP1L1, FIS1, FKBP1A, FKBP4, FKBP5, FKBP8, FLAD1, FLCN, FLG, FLG2, FLNA, FLNB, FLNC, FLOT1, FLOT2, FMR1, FN1, FNIP1,
FNTA, FOXK1, FOXK2, FOXO3, FSCN1, FTO, FTSJ3, FUBP1, FUBP3, FUNDC1, FUS, FXR1, FYCO1, G3BP1, G3BP2, G6PD, GABARAP, GABARAPL1, GABARAPL2, GADD45GIP1, GALE, GALK1, GANAB, GAPDH, GAR1,
GARS1, GART, GATAD2A, GCDH, GCN1, GDI1, GDI2, GDPD1, GEMIN2, GEMIN4, GEMIN5, GFAP, GFPT1, GFPT2, GGH, GID8, GIGYF1, GIMAP5, GLA, GLDC, GLG1, GLO1, GLRX3, GLS, GLUD1,
GLUD2, GM2A, GMDS, GMPPA, GMPS, GNA12, GNA13, GNAI1, GNAI2, GNAI3, GNAL, GNAO1, GNAS, GNAT3, GNB1L, GNB2, GNB3, GNL2, GNL3, GNPAT, GOLGA2, GOLGA7, GOT1, GP1BB, GPAM,
GPAT4, GPATCH2, GPATCH4, GPC4, GPC6, GPD2, GPI, GRB10, GRB2, GRK2, GRK3, GRPEL1, GRSF1, GRWD1, GSN, GSTK1, GSTM1, GSTO1, GSTP1, GTF2B, GTF2I, GTF3C1, GTF3C2, GTF3C3, GTF3C4,
GTF3C5, GTF3C6, GTPBP10, GTPBP2, GTPBP4, GUCY2F, GUK1, GYG1, GYS1, GYS2, H1-0, H1-1, H1-10, H1-2, H1-3, H1-4, H1-5, H2AC1, H2AC4, H2AJ, H2AZ2, H2BC11, H2BC12L, H2BC13, H2BC15,
H2BC21, H3-4, H4C6, HACD3, HACL2, HADHB, HAGHL, HARS1, HARS2, HAT1, HAX1, HBA2, HBE1, HBG1, HBG2, HBZ, HDAC1, HDAC5, HDHD5, HDLBP, HEATR1, HEATR3, HEBP2, HECTD1, HELLS,
HERC2, HEXIM1, HIGD1A, HIP1, HIP1R, HIRIP3, HK1, HLA-A, HLA-B, HLA-C, HLA-H, HLTF, HM13, HMGA1, HMGB1, HMGB2, HNF4A, HNRNPA0, HNRNPA1, HNRNPA2B1, HNRNPA3, HNRNPAB, HNRNPC, HNRNPCL1, HNRNPD,
HNRNPDL, HNRNPF, HNRNPH1, HNRNPH2, HNRNPH3, HNRNPK, HNRNPL, HNRNPM, HNRNPR, HNRNPU, HNRNPUL1, HNRNPUL2, HP1BP3, HPRT1, HPSE, HRNR, HSD17B10, HSD17B12, HSD17B4, HSDL2, HSP90AA1, HSP90AA2P, HSP90AA4P, HSP90AB1, HSP90AB2P,
HSP90AB4P, HSP90B1, HSPA1B, HSPA1L, HSPA4, HSPA4L, HSPA5, HSPA6, HSPA7, HSPA8, HSPA9, HSPB1, HSPBP1, HSPD1, HSPE1, HSPG2, HSPH1, HUWE1, HYOU1, IARS1, ICAM2, IDH1, IDH2, IDH3A, IDI1,
IFI16, IFIH1, IGF2BP1, IGF2BP2, IGF2BP3, IGF2R, IGHG1, IGHG2, IGHM, IGKV1-5, IKBIP, IKBKB, IKBKE, IKBKG, ILF2, ILF3, ILK, ILKAP, IMMT, IMP3, IMPA1, IMPDH2, INA, INPP4B, INPPL1,
INTS3, INTS5, INTS6, IPO4, IPO5, IPO7, IPO8, IPO9, IQCB1, IQGAP1, IQGAP2, IQGAP3, IQSEC1, IRAK1, IRGQ, IRS4, ISCA1, IST1, ITCH, ITGA11, ITGA2, ITGA4, ITGA5, ITGA6, ITGAV,
ITGB1, ITGB2, ITGB4, ITSN2, JUP, KANK2, KARS1, KAT2A, KBTBD6, KBTBD7, KCNH2, KCTD12, KDELR2, KDM1A, KEAP1, KHDRBS1, KHSRP, KIDINS220, KIF2A, KIF2C, KIF5A, KIF5B, KIF5C, KLC1, KLC2,
KLHDC2, KLHL12, KMT2A, KPNA2, KPNB1, KRAS, KRR1, KRT1, KRT10, KRT13, KRT14, KRT16, KRT17, KRT18, KRT19, KRT2, KRT24, KRT27, KRT3, KRT31, KRT33B, KRT35, KRT4, KRT5, KRT6A,
KRT6B, KRT6C, KRT7, KRT71, KRT73, KRT75, KRT76, KRT77, KRT78, KRT8, KRT80, KRT82, KRT85, KRT9, KRTCAP2, KTN1, KYAT3, KYNU, L3MBTL3, LAGE3, LAMA5, LAMP1, LANCL1, LAP3, LARP1,
LARP1B, LARP4, LARP4B, LARS1, LASP1, LBR, LCP1, LDHA, LDHAL6A, LDHB, LEO1, LETM1, LETM2, LGALS1, LGALS3, LGALS3BP, LGALS4, LGALS7B, LGMN, LIN7A, LLGL1, LLGL2, LMAN1, LMAN2, LMBR1,
LMNA, LMNB1, LONP1, LOX, LPCAT1, LPCAT2, LRBA, LRPPRC, LRRC15, LRRC47, LRRC59, LRRC8C, LSM12, LSM14A, LSM2, LSM3, LSM6, LTA4H, LTN1, LTV1, LUC7L2, LYAR, LYPLA1, LYPLA2, LYPLAL1,
LZTR1, M6PR, MACF1, MACROD1, MACROH2A1, MAD2L1, MAG, MAGED1, MAGED2, MAGT1, MAIP1, MALSU1, MAMDC2, MAP1A, MAP1B, MAP1LC3A, MAP1LC3B, MAP1LC3C, MAP1S, MAP3K1, MAP4, MAP7D1, MAPK1, MAPRE1, MARCKS,
MARCKSL1, MARK2, MARS1, MAT2A, MATR3, MBD3, MBNL1, MCAT, MCCC2, MCM2, MCM3, MCM4, MCM5, MCM6, MCM7, MCU, MDH1, MDH2, MDM2, MDN1, ME2, MED12, MED13, MED13L, MED14,
MED15, MED16, MED17, MED20, MED23, MED24, MED25, MED26, MED27, MED29, MED4, MED8, MED9, MEMO1, METTL17, MEX3C, MGME1, MICOS13, MICU1, MICU2, MIF, MLF2, MLLT11, MMAB, MMP2,
MMS19, MMUT, MOGS, MON2, MOV10, MPHOSPH10, MPO, MPP1, MPP2, MRM1, MRM3, MRPL1, MRPL10, MRPL11, MRPL12, MRPL13, MRPL14, MRPL15, MRPL16, MRPL17, MRPL18, MRPL19, MRPL2, MRPL20, MRPL21,
MRPL22, MRPL24, MRPL27, MRPL28, MRPL3, MRPL32, MRPL37, MRPL38, MRPL39, MRPL4, MRPL40, MRPL41, MRPL43, MRPL44, MRPL46, MRPL47, MRPL48, MRPL49, MRPL50, MRPL51, MRPL54, MRPL55, MRPL58, MRPL9, MRPS10,
MRPS11, MRPS12, MRPS14, MRPS15, MRPS16, MRPS17, MRPS18A, MRPS18B, MRPS2, MRPS21, MRPS22, MRPS23, MRPS24, MRPS25, MRPS26, MRPS27, MRPS28, MRPS30, MRPS31, MRPS34, MRPS35, MRPS5, MRPS6, MRPS7, MRPS9,
MRRF, MRTO4, MSH2, MSH6, MSN, MSR1, MTA1, MTA2, MTAP, MTDH, MTFMT, MTG1, MTHFD1, MTHFD1L, MTHFD2, MTIF2, MTPAP, MTPN, MTRES1, MTREX, MTX1, MX1, MYBBP1A, MYCBP2, MYDGF,
MYH10, MYH14, MYH2, MYH4, MYH9, MYL12A, MYL12B, MYL4, MYL6, MYLK2, MYO18A, MYO1B, MYO1C, MYO1E, MYO1F, MYO6, NAA15, NAA38, NACA, NAMPT, NANS, NAP1L1, NAP1L4, NAPA, NAPG,
NARS1, NASP, NAT10, NBR1, NCAPD3, NCAPG, NCBP1, NCKAP1L, NCLN, NCOA5, NCOA7, NCSTN, NDUFA13, NDUFA2, NDUFA5, NDUFA8, NDUFA9, NDUFAF3, NDUFAF4, NDUFS1, NDUFS2, NDUFS3, NDUFS7, NDUFS8, NDUFV1,
NDUFV2, NECAP2, NEDD4, NEDD8, NEFM, NEK1, NEK9, NELFE, NF2, NFKB1, NFKB2, NGRN, NHERF1, NHP2, NIBAN1, NIF3L1, NIP7, NIPSNAP1, NIPSNAP2, NKAP, NKAPD1, NKRF, NLRX1, NME1, NME2,
NME2P1, NME4, NOA1, NOB1, NOC2L, NOC3L, NOC4L, NOLC1, NOM1, NOMO1, NOMO3, NONO, NOP14, NOP16, NOP2, NOP53, NOP56, NOP58, NOP9, NOTCH3, NPEPPS, NPLOC4, NPM1, NQO1, NQO2,
NR4A1, NRBF2, NRDC, NRP1, NSD2, NSDHL, NSF, NSMAF, NSUN2, NSUN4, NTPCR, NUCLEOLIN, NUDT1, NUDT16L1, NUDT21, NUDT3, NUDT4, NUMA1, NUP155, NUP188, NUP205, NUP210, NUP214, NUP85, NUP88,
NUP93, NUP98, NXF1, OAT, OBSL1, OGDH, OGDHL, OLA1, OPA1, OPLAH, OSBPL8, OSGEP, OTUB1, OTULINL, OXA1L, OXCT1, OXSR1, P4HB, PA2G4, PABPC1, PABPC3, PABPC4, PABPN1, PACS1, PAFAH1B1,
PAFAH1B2, PAICS, PAIP2, PAN2, PARP1, PARS2, PATL1, PCBD1, PCBP1, PCBP2, PCCB, PCGF3, PCGF5, PCK2, PCLO, PCMT1, PCNA, PCP4, PCP4L1, PCYOX1, PDAP1, PDCD10, PDCD2, PDCD5, PDCD6,
PDCD6IP, PDHA1, PDHB, PDIA3, PDIA4, PDIA6, PDK3, PDLIM5, PDS5A, PDXK, PDZD8, PEA15, PEBP1, PEF1, PELO, PELP1, PES1, PFAS, PFDN2, PFKL, PFKP, PFN1, PFN2, PGAM1, PGAM2,
PGAM5, PGAP1, PGD, PGGT1B, PGK1, PGM2, PGRMC1, PGRMC2, PHB1, PHB2, PHF5A, PHGDH, PHLDB1, PI4KA, PICALM, PIGS, PIK3CG, PIK3R2, PIKFYVE, PIN1, PIP, PIP4K2A, PIP4K2B, PIP4K2C, PIP4P1,
PITPNB, PKLR, PKM, PKN2, PKP1, PKP3, PLAA, PLCB3, PLCD3, PLEC, PLEK2, PLIN3, PLK1, PLLP, PLOD1, PLOD3, PLRG1, PLS1, PLS3, PMM1, PMPCA, PMPCB, PMVK, PNKD, PNN,
PNO1, PNPLA6, PNPT1, POF1B, POFUT2, POLD1, POLDIP2, POLG, POLR1A, POLR1C, POLR1G, POLR2A, POLR2B, POLR2C, POLR2E, POLR2H, POLR2I, POLRMT, POP1, POTEE, POTEKP, PPA1, PPA2, PPIA, PPIB,
PPID, PPIF, PPIH, PPIL1, PPM1G, PPP1CA, PPP1CB, PPP1CC, PPP1R10, PPP2CA, PPP2CB, PPP2R1A, PPP2R1B, PPP2R2A, PPP2R2B, PPP2R2D, PPP2R5C, PPP2R5E, PPP3CB, PPP3R1, PPP5C, PPP6C, PPP6R1, PPP6R2, PPP6R3,
PPT1, PRDX1, PRDX2, PRDX3, PRDX4, PRDX5, PRDX6, PREB, PRH2, PRKAA1, PRKAB1, PRKACA, PRKACB, PRKAG1, PRKAR1A, PRKAR2A, PRKCB, PRKCD, PRKCI, PRKCZ, PRKDC, PRMT1, PRMT5, PRORP, PRPF19,
PRPF3, PRPF31, PRPF38B, PRPF39, PRPF4, PRPF6, PRPF8, PRPH, PRPS2, PRR4, PRRC2C, PRXL2A, PSMA1, PSMA2, PSMA3, PSMA4, PSMA5, PSMA6, PSMA7, PSMB1, PSMB2, PSMB3, PSMB5, PSMB6, PSMB7,
PSMC1, PSMC2, PSMC3, PSMC4, PSMC5, PSMC6, PSMD1, PSMD11, PSMD12, PSMD13, PSMD14, PSMD2, PSMD3, PSMD4, PSMD6, PSMD7, PSMD9, PSME3, PSMG1, PSMG2, PSPC1, PTBP1, PTBP3, PTCD1, PTCD3,
PTGES2, PTGES3, PTK2B, PTOV1, PTPN1, PTPN11, PTPN23, PTPN9, PTRH2, PUF60, PUM1, PUM3, PURA, PUS1, PUSL1, PWP1, PYCR1, PYCR2, PYCR3, PYGB, PYGL, QARS, QDPR, QKI, QPCT,
RAB10, RAB11A, RAB11B, RAB11FIP5, RAB13, RAB14, RAB15, RAB1A, RAB1B, RAB21, RAB2A, RAB2B, RAB33B, RAB35, RAB39A, RAB3C, RAB3GAP1, RAB3GAP2, RAB4A, RAB5B, RAB5C, RAB6A, RAB7A, RAB8A, RABGAP1,
RABL6, RAC1, RAC2, RACK1, RAD23A, RAD23B, RAD54L2, RAE1, RAI14, RALA, RALB, RALY, RAN, RANBP1, RANBP2, RANBP6, RANBP9, RAP1B, RAP2B, RAP2C, RARS1, RARS2, RASAL3, RASSF1, RASSF5,
RAVER1, RB1, RB1CC1, RBBP4, RBBP6, RBBP7, RBFA, RBM10, RBM12, RBM12B, RBM14, RBM15, RBM15B, RBM17, RBM19, RBM22, RBM26, RBM27, RBM28, RBM3, RBM34, RBM39, RBM4, RBM42, RBM4B,
RBMX, RBMXL2, RBSN, RCBTB1, RCC1, RCC1L, RCC2, RCN2, RDH11, RDH13, RDX, REPS1, RFC1, RFC2, RFC3, RFC4, RFC5, RFT1, RHBDD2, RHEB, RHOC, RHOT1, RHOT2, RING1, RIPK3,
RNF111, RNF2, RNF213, RNH1, RNMT, RNPEP, RNPS1, RO60, RPA1, RPA2, RPF2, RPL10, RPL10A, RPL10L, RPL11, RPL12, RPL13, RPL13A, RPL14, RPL15, RPL17, RPL18, RPL18A, RPL19, RPL21,
RPL22, RPL23, RPL23A, RPL24, RPL26, RPL26L1, RPL27, RPL27A, RPL28, RPL29, RPL3, RPL30, RPL31, RPL32, RPL34, RPL35, RPL35A, RPL36, RPL36A, RPL37, RPL37A, RPL38, RPL4, RPL5, RPL6,
RPL7, RPL7A, RPL7L1, RPL8, RPLP0, RPLP1, RPLP2, RPN1, RPN2, RPS10, RPS11, RPS12, RPS13, RPS14, RPS15, RPS15A, RPS16, RPS17, RPS18, RPS19, RPS2, RPS20, RPS21, RPS23, RPS24,
RPS25, RPS26, RPS27, RPS27L, RPS28, RPS29, RPS3, RPS3A, RPS4X, RPS5, RPS6, RPS6KA1, RPS6KA2, RPS6KA3, RPS7, RPS8, RPS9, RPSA, RPTN, RPUSD3, RPUSD4, RRAS, RRBP1, RRM1, RRP1,
RRP12, RRP1B, RRS1, RSL1D1, RSU1, RTCA, RTCB, RTF1, RTN3, RTN4, RTRAF, RUVBL1, RUVBL2, RYBP, S100A10, S100A11, S100A16, S100A2, S100A7, S100A8, S100A9, SACM1L, SAFB, SAFB2, SAMHD1,
SAP18, SAP30BP, SAR1A, SAR1B, SARNP, SARS1, SARS2, SART1, SART3, SAV1, SCAMP3, SCAP, SCCPDH, SCD, SCFD1, SCFD2, SCO2, SCP2, SCRIB, SCYL1, SDAD1, SDC2, SDCBP, SDF2L1, SDF4,
SDHA, SDHB, SEC16A, SEC22B, SEC23A, SEC23B, SEC24A, SEC24B, SEC24C, SEC31B, SEC61A1, SEC61B, SEC63, SEPTIN11, SEPTIN2, SEPTIN7, SEPTIN9, SERBP1, SERPINB13, SERPINB2, SERPINB3, SERPINB4, SERPINB8, SERPINH1, SET,
SF1, SF3A1, SF3A3, SF3B1, SF3B2, SF3B3, SF3B4, SF3B5, SFMBT1, SFN, SFPQ, SFXN1, SFXN3, SGF29, SGPL1, SH3BGRL2, SH3BP1, SHCBP1, SHMT1, SHMT2, SHOC2, SHPRH, SIN3A, SIPA1, SIRT7,
SKIC3, SKIC8, SKP1, SLC16A1, SLC16A3, SLC1A3, SLC1A5, SLC25A1, SLC25A10, SLC25A11, SLC25A12, SLC25A13, SLC25A18, SLC25A19, SLC25A21, SLC25A22, SLC25A24, SLC25A3, SLC25A33, SLC25A4, SLC25A5, SLC25A6, SLC27A2, SLC27A4, SLC2A1,
SLC37A4, SLC39A7, SLC3A2, SLC5A3, SLC7A5, SLIRP, SLK, SLTM, SMAD6, SMAP2, SMARCA1, SMARCA4, SMARCA5, SMARCB1, SMARCC1, SMARCC2, SMC1A, SMC2, SMC3, SMC4, SMCHD1, SMN2, SMPD4, SMURF2, SNAP23,
SNAPIN, SND1, SNRNP200, SNRNP27, SNRNP70, SNRPA, SNRPA1, SNRPB, SNRPB2, SNRPC, SNRPD1, SNRPD2, SNRPD3, SNRPE, SNRPF, SNRPG, SNU13, SNX3, SNX5, SOX15, SP1, SPAG5, SPART, SPATA24, SPTA1,
SPTAN1, SPTBN1, SPTLC1, SPTLC2, SQOR, SQSTM1, SREK1, SRI, SRM, SRP14, SRP54, SRP68, SRP72, SRP9, SRPK1, SRPRA, SRPRB, SRPX, SRRM1, SRRM2, SRRT, SRSF1, SRSF10, SRSF11, SRSF2,
SRSF3, SRSF4, SRSF5, SRSF6, SRSF7, SRSF9, SSB, SSBP1, SSR1, SSR3, SSR4, SSRP1, ST13, STARD10, STAT1, STAT2, STAT3, STBD1, STIP1, STK3, STK4, STMN1, STOM, STOML2, STON2,
STRAP, STRBP, STT3A, STT3B, STUB1, STX4, STXBP1, STXBP2, STXBP3, STXBP5, SUB1, SUCLA2, SUMO2, SUMO3, SUN2, SUPT16H, SUPT4H1, SUPT5H, SUPV3L1, SURF4, SV2A, SVOPL, SYK, SYN2, SYNCRIP,
SYNE1, SYNGR1, SYNJ2BP, TACSTD2, TAF15, TAGLN2, TARDBP, TARS1, TARS2, TBC1D15, TBC1D2B, TBC1D4, TBCD, TCEAL1, TCEAL2, TCERG1, TCF7L2, TCOF1, TCP1, TECR, TEFM, TENM3, TEX10, TF, TFAM,
TFB1M, TFB2M, TFG, TFRC, TGM1, TGM2, TGM3, THBS1, THNSL1, THOC2, THOC6, THRAP3, TIA1, TIAL1, TICAM2, TIMM10, TIMM13, TIMM21, TIMM23, TIMM44, TIMM50, TIMM9, TIMMDC1, TJP1, TK1,
TKT, TLN1, TM9SF2, TM9SF4, TMA16, TMC1, TMED1, TMED10, TMED2, TMED7, TMED9, TMEM109, TMEM160, TMEM161A, TMEM192, TMEM205, TMEM33, TMLHE, TMOD2, TMOD3, TMPO, TMX1, TNFRSF1A, TNPO1, TNPO2,
TNPO3, TNRC6B, TNS2, TNXB, TOE1, TOMM22, TOMM34, TOMM70, TOP1, TOP2A, TOR1AIP1, TOX4, TP53, TPD52, TPD52L2, TPI1, TPM1, TPM3, TPM4, TPP1, TPR, TRA2A, TRAF6, TRAFD1, TRAP1,
TRIM11, TRIM21, TRIM23, TRIM25, TRIM28, TRIM41, TRIM45, TRIP13, TRMT10C, TRMT112, TRMT2A, TRMT6, TRMT61A, TRMT61B, TRRAP, TRUB2, TSLIG3A, TSLIG3B, TSPAN8, TSR1, TSR2, TTBK2, TTC1, TTC39B, TTC9C,
TTI1, TTLL12, TTN, TUBA1A, TUBA1B, TUBA1C, TUBA3C, TUBA4A, TUBA4B, TUBAL3, TUBB, TUBB1, TUBB2A, TUBB2B, TUBB3, TUBB4A, TUBB4B, TUBB6, TUBB8, TUBG1, TUFM, TUT4, TWF1, TWF2, TWNK,
TXN, TXNDC5, TYMS, U2AF1, U2AF2, U2SURP, UBA1, UBA5, UBA52, UBA7, UBAP2L, UBB, UBC, UBE2C, UBE2K, UBE2L3, UBE2M, UBE2N, UBE2NL, UBE2O, UBE2R2, UBE2S, UBE2V1, UBE3B, UBE3C,
UBR4, UBR5, UCHL1, UCK2, UFL1, UGDH, ULK1, UNC45A, UNC80, UPF1, UQCRC1, UQCRC2, UQCRFS1, USP10, USP11, USP15, USP34, USP39, USP44, USP49, USP7, USP9X, UTP14A, UTP18, UTP23,
UTP3, VAC14, VAMP2, VAMP3, VAMP8, VAPA, VARS1, VARS2, VASP, VAT1, VCAM1, VCL, VCP, VDAC1, VDAC2, VDAC3, VIM, VPS26A, VPS28, VPS35, VPS45, VPS51, VSIG8, VSNL1, VTA1,
VTN, WARS1, WASHC5, WBP2, WDFY3, WDR1, WDR11, WDR36, WDR45B, WDR48, WDR5, WDR6, WDR62, WDR77, WDR82, WDTC1, WRN, WRNIP1, WWOX, WWP1, WWP2, XPNPEP3, XPO1, XPO4, XPO5,
XPO7, XPOT, XRCC4, XRCC5, XRCC6, XRN2, YAE1, YAF2, YARS1, YARS2, YBEY, YBX1, YBX3, YES1, YLPM1, YME1L1, YTHDC2, YTHDF2, YWHAB, YWHAE, YWHAG, YWHAH, YWHAQ, YWHAZ, ZBED4,
ZBTB1, ZC3H11A, ZC3H15, ZC3H18, ZC3H4, ZC3HAV1, ZC3HAV1L, ZCCHC3, ZCCHC8, ZFP91, ZFR, ZMPSTE24, ZNF148, ZNF207, ZNF300, ZNF326, ZNF510, ZNF638, ZNF687, ZNF787, ZNFX1, ZNG1F, ZRANB2, ZW10, ZWILCH,
ZYX

Gene set: HADHA
hydroxyacyl-CoA dehydrogenase/3-ketoacyl-CoA thiolase/enoyl-CoA hydratase (trifunctional protein), alpha subunit. This gene encodes the alpha subunit of the mitochondrial trifunctional protein, which catalyzes the last three steps of mitochondrial beta-oxidation of long chain fatty acids. The mitochondrial membrane-bound heterocomplex is composed of four alpha and four beta subunits, with the alpha subunit catalyzing the 3-hydroxyacyl-CoA dehydrogenase and enoyl-CoA hydratase activities. Mutations in this gene result in trifunctional protein deficiency or LCHAD deficiency. The genes of the alpha and beta subunits of the mitochondrial trifunctional protein are located adjacent to each other in the human genome in a head-to-head orientation. [provided by RefSeq, Jul 2008] (NCBI Entrez Gene Database, 3030)
Link: http://www.ncbi.nlm.nih.gov/gene/3030
